# ZNF705G (zinc finger protein 705G)

Organism: Homo sapiens
Source: ChEA3 tissue library, urinary
Content: genes co-expressed with the factor in samples of this tissue

Co-expressed genes (300):
MGAT4D, PABPC1P8, OR4F8P, RP11-310K10.1, OR4G1P, OR4G3P, SAGE2P, SALL4P2, NOL8P1, TOPORSLP, KCNU1, RP5-998G20.1, ZNF355P, CENPUP1, RP11-313I2.7, OPN1MW3, OR6C76, TRIM64B, RP11-59E19.3, SPO11, MAGEB4, RPSAP59, UBTFL2, TOPAZ1, RBM22P6,
FOXR2, HSFY1P1, OR6C74, ADAM24P, GOLGA8G, LL0XNC01-177E8.2, TECTB, SPATA31D5P, GLUD1P9, TRIM51EP, AP000641.1, RP11-153I24.5, OR5T2, LUZP4, DDX53, AC092646.1, AC130464.1, SPATA31D1, RP11-1325J9.1, XKR9, TMEM196, OR4R3P, RP11-1081L13.3, OR4C45, OR8V1P,
OR7E94P, VWC2, PSG11, MGAT4C, RP1-272E8.2, RBMXL3, HERC2P8, FCRL4, GYG2P1, HERC2P5, RP11-560A7.1, RP11-153M7.3, VN1R7P, MIPEPP2, ANKRD66, RP3-428A13.1, LDHAL6CP, GOLGA6A, USP17L14P, GRAMD4P3, RP1-232L22__A.1, PSG7, SPC25, AE000660.4, OR5M7P,
MYT1L, RP11-566K19.12, CFAP54, ACTL11P, PCDHA4, RP11-336F14.1, RPP40P1, PHKBP1, CTC-344H19.6, C4orf36, OR5M1, PIRT, DNAH9, EYS, HTN1, MMP20, LRIT2, FMO10P, SLCO1A2, OR8L1P, TBC1D8B, OR5D17P, SCN10A, OR4C13, ACBD7,
SPATA31B1P, OR4A14P, RP11-204E4.4, TOGARAM2, ZNF962P, PACRGL, OR4A17P, ADAM3A, RP11-659P15.2, GSG1, CBLL2, FSHB, MORC4, HORMAD2, GLIPR1L2, HCN1, RP11-744K17.8, SLC6A5, RP5-1000K24.2, OR4C11, DNAH8, ARHGAP22, RGS8, CYSLTR1, ASMT,
CXorf58, RP1-274L7.4, ITIH6, C2orf78, LDHBP1, RP3-358H7.1, HTN3, SPINK9, OR4A46P, OR5D13, ADAM30, CTD-2355J17.2, FOXD4L5, GABRG3, OR4C7P, CNGA3, RP11-56P9.10, ZKSCAN3, TCTN1, AC152010.1, TRIM60P13, GUCY2GP, GNRHR2, SPATA31F1, PARP15,
HNRNPA1P40, PPP1R26P2, TMEM212, KCNE4, FRG2B, OTOG, MROH2B, RP11-189G24.2, DPY19L2P2, PRLHR, RP11-497J7.4, TYR, ASB3, KRT8P27, RP6-22P16.1, RP11-471G13.5, NLRP5, GPR26, OR8H1, IL23R, DCAF8L1, HSF5, FAM9B, GU182351.11, OPN5,
OR4A44P, OR10R1P, HTRA4, AGBL1, OR8D4, SEL1L2, PGM5P2, CHIAP2, REXO1L1P, ADGRG4, OR52S1P, RP11-113D6.3, TRPM1, USP17L6P, RP11-402K9.1, RBPJP5, SPMIP7, IRF5P1, XKR4, EIF2AP4, MEFV, PRAMEF30P, SP7, CLUHP4, FTO,
TRIM51, OR5D2P, COL28A1, RP11-497J7.1, GRIN2B, ATP10B, DCDC1, CRYBB2P1, KLRD1, CH17-223I5.1, RP11-680E19.2, ZNF665, TPD52L3, KIF2B, OR4F13P, RP11-583F24.6, OR6C3, TCP11X2, ELL2P4, SLCO1C1, ABCA17P, SULT1B1, RP11-107P7.6, C8orf34, RP11-707M1.9,
OR6C71P, OR4A40P, NOS2P3, RAB6C-AS1, CTC-441N14.4, REDIC1, RP11-74M13.4, CCDC73, RP11-529A4.4, LCN8, NPFFR1, ANKRD30B, PCDH11Y, CDKL5, L2HGDH, ST18, USP17L11, MMP27, OPHN1, RP11-75A9.1, LGI1, METTL15P3, TRIM77, OTOA, FAM74A4,
WDR87, RP11-321E2.2, CEACAM22P, GOLGA6L22, MED9, RP11-10O17.1, TRIM53BP, TMEM182, LINC02898, ABCC9, ANKRD30BP2, CTD-2272G21.3, CSMD3, RP11-81B23.1, PRNT, AC008132.13, EPPIN, WTAPP1, SPATA31D3, GDPD4, SLC9A4, GS1-54N10.1, FAM186A, RP11-624J6.2, WDPCP,
USP17L2, DNM1P34, DNTTIP2, CCDC122, PABPC1P12, HELB, SV2C, ZP2, ADAMTSL3, PRR19, CHRNB4, KCNV1, TNP2, MAS1, CNGA2, GRAMD4P7, RP11-208P4.1, OLA1P3, ANKRD20A8P, BLOC1S6, GABRA6, NLRP8, RGSL1, FFAR1, RP11-344L13.1
